GO term: RNA polymerase III preinitiation complex assembly
Species: Sus scrofa
Database: Gene Ontology annotations
Description: The formation of a large multiprotein-DNA complex that self-assembles on a tRNA gene through the sequential recruitment of the general initiation factors that compose the preinitiation complex (PIC), (which includes BDP1, BRF1, TBP, TFIIIC in human). The PIC engages RNA polymerase III on its DNA template strand and sparks polymerization of the first few RNA nucleotides.
Identifier: GO:0070898
Synonyms: RNA polymerase III transcription PIC biosynthesis; RNA polymerase III transcription PIC formation; RNA polymerase III transcriptional preinitiation complex assembly; RNA polymerase III transcriptional preinitiation complex formation
Parent terms: is a transcription preinitiation complex assembly; part of transcription initiation at RNA polymerase III promoter
Aspect: biological process
Evidence codes: IBA biological aspect of ancestor

Genes annotated directly (1):
- BDP1 (B double prime 1, subunit of RNA polymerase III transcription initiation factor IIIB): involved in, IBA
